# 3'-UTR-mediated mRNA destabilization

Organism: Danio rerio
Source: Gene Ontology annotations
Aspect: biological process
Evidence codes: IBA biological aspect of ancestor; IEA electronic annotation; ISS sequence or structural similarity

An mRNA destabilization process in which one or more RNA-binding proteins associate with the 3'-untranslated region (UTR) of an mRNA.

Genes annotated directly (4):
- plekhn1 (pleckstrin homology domain containing N1): involved in, IBA
- rbm24a (RNA binding motif protein 24a): involved in, ISS
- zc3h12aa (zinc finger CCCH-type containing 12Aa): involved in, IBA
- zc3h12ab (zinc finger CCCH-type containing 12Ab): involved in, IBA

Genes annotated directly: involved in, IEA (5):
zfp36l1a, zgc:114130, zgc:162730, zfp36l2, sb:cb81

Identifier: GO:0061158
Parent terms: is a mRNA destabilization
